Organism: Homo sapiens
Source: ChEA3 tissue library, upper GI
Content: genes co-expressed with the factor in samples of this tissue

Co-expressed genes (300):
KIF26A, RPL29P3, SLIT1, DUTP3, RHOT1P3, SIRPD, OR14C36, PRDX2P1, DRGX, RTN3P1, AC006994.3, CTD-3105H18.4, CARTPT, ERC2, PCDHA3, RP11-327P2.7, HSPA8P18, MSH4, SLC1A2, GRIA2, CTD-2623N2.3, RP11-420J11.1, PENK, KRT18P17, GCNT1P3,
RP11-925D8.1, ZNF155, FCF1P6, OGFOD1P1, SOX4, RPS6KL1, RPS16P8, OSTN, AP000350.6, LL0XNC01-116E7.1, IFIT1B, XXBAC-B444P24.10, FNDC9, GAL, PCSK2, DDX25, PLPP4, PPEF1, CRMP1, NIPA1, RP1-281H8.3, TBC1D27P, FGF1, ZNF148, HRH3,
TMEM179, KLHDC2, XYLB, CYP4F30P, ZNF815P, GP1BB, NR4A3, JAKMIP2, RAB39A, ZNF749, AC004754.3, ARHGAP42, ENO2, FRMD8P1, ECEL1P2, STMN2, ZNHIT3, TEKT4P2, TUBE1, PPT2, PCDHA7, TRIM9, TMEM198, SCRT1, DOK6,
PCDHA11, RP3-422G23.4, SEL1L2, LINGO2, ACOT9, YTHDF2P1, GRIK1, NEUROD4, SYT3, RPS8P10, ZNF175, MEGF11, SUCLG2P2, RP11-1281K21.10, WDR12, RP11-983G14.3, RPS2P39, GPR68, PPP1R8P1, AC016909.2, HCN2, UBE2CP1, AC005722.4, PXYLP1, PTGR3,
ZNF93, CACNA1B, RP5-1065J22.2, MAPK6P2, GOT1L1, VN2R3P, PTPN20, RPL7P53, ZNF286A, PRCD, DIRC1, PCDH17, SLC35B4, PHOX2B, FNDC5, TRPA1, STPG2, MTCYBP12, RELL2, GEMIN8, KLF2P4, CASQ1, INTS4, RP11-433A19.2, RANP4,
SEC14L1, NPIPB7, NPM1P13, CFAP53P1, RPL7AP28, MTCYBP28, TERB1, RP11-161H23.10, RPL7AP26, SLC5A12, DCAF4, RP11-312A15.3, APOC2, BMERB1, VANGL2, RP11-463D19.2, DENND2A, KLHL13, CNTNAP2, DEPDC4, LY6G6E, RGS11, CCT6A3P, ZNF576, ITGA11,
OR1J1, CICP11, FRMD3, EPOP, TMEM126B, HSD11B1L, CXXC1P1, PHB1P19, NRG3, HMGN2P17, C8orf89, CAMKV, ARID4B, RP11-874G11.1, RP11-134F2.8, CAVIN4, IL12A, FADS1, UBE2QL1, DACT1, NOS1, RPL7P38, SLC35F1, CRELD2, CUTA,
AL049794.1, PTCH1, MAB21L1, ZNF529, MSANTD3, PFN2, FRG1DP, PARP6, MPPED2, INA, ZNF266, RP11-333E13.2, ZNF230, TBX21, PTPMT1, FNBP1L, RP11-405L18.4, ZNF536, JPH4, RP11-531F16.3, TAGLN3, CLASP2, PRKAR1A, OPTN, TMSB15B,
RP11-75L1.2, DPYSL3, PRMT6, SRRM3, FRG1HP, CCDC61, NBR2, MYO18A, TPST1, TMEM117, RPL36AP13, GPN3, RP11-492D6.3, DTNA, ZNF717, MKRN5P, CENPS, RAB8B, APBA1, USP47, CHCHD4, RTN3, TEX21P, UQCC5, NDUFAF2,
F2RL2, FXYD6, NDRG4, CCBE1, RNASEK, STARD3NL, FAM20C, SUGT1P2, PSME3IP1, RPS15AP3, STMN1, RP4-803A2.1, NRM, RPS2P32, NKAP, SYCP2L, MRPL18, ALK, TPO, FOXO3, ZNF528, FOXL2, MAP3K12, KIF1A, BRD9,
TEDDM1, KALRN, MAP3K4, RPL12P28, ODAD4, BRI3BPP1, SOX12, FGF20, VN1R80P, RP1-89D4.1, QPCT, CCNB3P1, SPRY3, SDF2, CHRNA3, DAPP1, RP11-346I3.2, MARCKSL1, IFIT5, OTULINL, RPL23AP48, CLCN4, SNX25, NCAM1, SRFBP1,
CIROZ, AC016549.1, ASL, AL022067.1, GCM1, NPY, CTB-33G10.1, GPR153, DYM, CYP4F8, GLULP5, AP1S2, RPL23AP85, PTMAP1, FAIM2, ASCL1, LRRC18, RPL7AP65, C10orf71, AC092933.4, CDH2, XXBAC-BCX105D18.9, ADAMDEC1, AGPAT1, TSPYL3

Transcription factor: ZNF501 (zinc finger protein 501)
